Organism: Homo sapiens
Source: Enrichr library Human Gene Atlas
Set type: genes expressed above or below average in a tissue or tissue sample
Resource: http://biogps.org/downloads/

Genes (354):
NPAS1, LPAR2, DNHD1, USP45, ELP6, MMP25, TNIP1, OR7E37P, B4GALT1, EIF5A, DFFA, RFXANK, MTFP1, FCHO1, TPCN1, MECR, KYAT1, FUT5, TRAP1, RPL28, RPS2, HNRNPD, CDK10, CD40, CD70,
SLC25A6, PHC3, DNMT1, DEAF1, AMPD3, NAT9, LARP4B, DDIT4, MEF2D, VAC14, PRPF18, HIBADH, TRIO, CLPP, MLL4, SREBF2, P2RX5, PIGG, SLC2A5, NBEAL2, ATP5F1D, TBXA2R, SWAP70, SRRM2, CD79A,
ZDHHC14, SNX11, ORAI2, PNKD, BARX2, TRMU, MAPK12, HMGA1, SLC16A3, RNGTT, CCT7, BCHE, DDX49, CD47, SOCS1, DEPDC5, DTX2, TSR3, TXNL4A, TANGO6, SZRD1, FHOD1, BCL6, TCTN1, ALOX12P2,
PYCR1, INTS1, MATN1, SEPTIN9, LOC388796, MRPL34, RPL13, PTGER3, SIN3B, NT5M, PLA2G6, MLST8, HMCES, HM13, PRKCSH, ASB2, NELFCD, PPIF, TNFRSF14, MRPL10, LOC400721, SPAG4, DOCK6, TANK, TRIM14,
NFKBIE, ZNF783, CHAC1, MRPS5, GLCCI1, PHB2, SMARCA4, ZNF768, TOMM34, SAMD10, PHGDH, XPOT, DRD2, RNF187, PRELID3B, SENP6, TBC1D2B, NCOR2, NEK6, EPB41L4A-AS1, PTPN23, ITPK1, PRMT3, TPD52, PCIF1,
CNOT3, TKT, NFKB2, IPO7, YEATS2, FASTKD4, PABPC3, RGS19, CASP8, DUSP22, MRPS34, PLAAT2, BCAS4, PPAN, LUZP1, OPRL1, SSNA1, MARCKSL1, ZBTB17, SLC67A1-AS, NLE1, INTS11, TOMM20, SSBP1, MATN4,
NAP1L1, RAD52, BAZ2A, BTN2A2, ASNS, WRAP73, GGCT, PIF1, TNIP2, NCR2, WNT10A, PRMT1, CCNB1IP1, H1-1, WDTC1, LONP1, PFKL, PPP5C, EPHB2, SPPL2B, PDCD2L, UBE2L6, RPL27A, ZNF593, IL21R,
SLC25A26, RPL36, XAB2, SRM, SH2B2, MTO1, KCNN3, ENTREP3, TMEM120A, ARFGAP1, SYNGR2, DLGAP4, EIF3B, EIF3F, NFATC4, PKN1, VDAC2, MTA1, THAP3, LOC619207, DVL1, SERBP1, DSPP, SIT1, PLEK,
NUDT8, SKIC2, TIMM13, LENG8, CSNK1E, PAWR, MRPL2, TMEM63C, IL1R2, PARVB, SBF1, RGS13, GRHPR, LSS, ECE2, IGHM, MFN1, HLA-DPB1, DTX1, TUBA4B, SRRM1, ALG13, TIMM44, CIC, RHBDD3,
CD82, RRBP1, ZFP1, CPM, FADS3, BIRC7, CD72, CAMTA1, PAM16, UNC119, PLAG1, GUCA2B, OR5I1, HFE, RUVBL1, KCNH1, RPS17P5, MDH2, HLA-DOA, JADE2, CD74, C1QBP, NAP1L4, EPHA1, SCO1,
CD79B, HAGHL, FGFR1, SS18, CDKN2A, POLD4, MAP2K2, PANK4, POLD2, KREMEN2, PSPH, DNPH1, NELFA, NCF1C, NDUFV1, TRAF4, CASP3, RELB, KAT2A, CLEC16A, IFI30, PCNX4, SYVN1, PIGU, PRDM15,
WDR18, ATG4B, FOCAD, EEF2, ZFTRAF1, CD27, CHI3L2, NOC2L, TTC23, LOC402069, MAP4K1, PRXL2B, AARS1, ZFAND1, MIF, ARL2, SLC17A9, RPLP2, NADK, CC2D1A, MIER2, MT4, RNF216, MECP2, FAM216A,
OGFR, RNF126, INO80B, EHD1, ATP5F1C, SPRYD7, ANAPC2, SNAPC4, ANKZF1, PMAIP1, TICAM1, KDM2B, SPIB, CARM1, PGAP2, TCF3, USF2, NFYC, SNHG32, RAB39B, RHBDL1, MRPL12, NUP210, UQCC1, PPP2R5C,
MOV10, PGLS, SLC29A2, PFDN4, GAK, RASAL1, MUC19, LRRK1, MALSU1, FGR, HNRNPUL1, TRAF2, ZKSCAN5, RPS18, PTDSS2, NIPSNAP1, CCZ1B, METTL26, ENTR1, HLA-DQB1, PCGF5, PNISR, CCDC28B, HOXC4, CD22,
GCSAM, RPL8, ELOVL5, TMEM161A

Set: Lymphoma burkitts(Raji)
